Organism: Homo sapiens
Source: miEAA, miRTarBase mature

microRNAs (1):
- hsa-miR-192-5p

microRNA set: SAMD13
